# positive regulation of protein localization to plasma membrane (GO:1903078)

Organism: Homo sapiens
Source: miEAA, GO Annotations mature

microRNAs (1):
hsa-miR-223-3p
